Organism: Homo sapiens
Source: DSigDB
Evidence: approved drug, ChEMBL activity

Targets (15):
- ATXN2 (ataxin 2): Potency 19952.6 nM
- CBX1 (chromobox 1): Potency 31622.8 nM
- CYP1A2 (cytochrome P450 family 1 subfamily A member 2): AC50 1000.0 nM; AC50 630.96 nM
- CYP2C19 (cytochrome P450 family 2 subfamily C member 19): Potency 1995.3 nM; Potency 12589.3 nM; AC50 12589.2 nM
- CYP2D6 (cytochrome P450 family 2 subfamily D member 6 (gene/pseudogene)): Potency 316.2 nM; Potency 1995.3 nM; Potency 1000.0 nM; AC50 1000.0 nM
- CYP3A4 (cytochrome P450 family 3 subfamily A member 4): Potency 15848.9 nM; AC50 15848.9 nM
- DRD1 (dopamine receptor D1): Potency 891.3 nM
- EHMT2 (euchromatic histone lysine methyltransferase 2): Potency 11220.2 nM; Potency 15848.9 nM
- GLP1R (glucagon like peptide 1 receptor): Potency 8912.5 nM
- MAPK1 (mitogen-activated protein kinase 1): Potency 25118.9 nM
- RAD52 (RAD52 DNA repair protein): AC50 13000.0 nM
- RGS4 (regulator of G protein signaling 4): Potency 18887.6 nM
- THPO (thrombopoietin): Potency 15848.9 nM
- TP53 (tumor protein p53): Potency 15848.9 nM; Potency 19952.6 nM
- USP1 (ubiquitin specific peptidase 1): Potency 50118.7 nM

Compound: trifluoperazine
